# positive regulation of chemokine (C-C motif) ligand 20 production

Organism: Rattus norvegicus
Source: Gene Ontology annotations
Aspect: biological process
Evidence codes: ISO sequence orthology

Any process that activates or increases the frequency, rate or extent of chemokine (C-C motif) ligand 20 production.

Genes annotated directly (1):
- Trim32 (tripartite motif-containing 32): acts upstream of or within, ISO

Identifier: GO:1903886
Synonyms: positive regulation of C-C motif chemokine 20 production; positive regulation of CCL-20 production; positive regulation of CCL20 production; up regulation of C-C motif chemokine 20 production; up regulation of CCL-20 production; up regulation of CCL20 production
Parent terms: is a positive regulation of chemokine production; is a regulation of chemokine (C-C motif) ligand 20 production
Regulates: positively regulates chemokine (C-C motif) ligand 20 production
